microRNA set: ANXA4
Species: Homo sapiens
Database: miEAA, NPInter mature

microRNAs (8):
- hsa-miR-128-3p
- hsa-miR-148b-3p
- hsa-miR-3186-3p
- hsa-miR-371a-3p
- hsa-miR-4277
- hsa-miR-431-3p
- hsa-miR-642a-5p
- hsa-miR-93-3p
